Organism: Drosophila melanogaster
Source: Gene Ontology annotations
Aspect: molecular function
Evidence codes: IEA electronic annotation

Genes annotated directly (1):
- CG32147 (uncharacterized protein): enables, IEA

GO term: pyroglutamyl-peptidase activity
Catalysis of the release of the N-terminal pyroglutamyl group from a peptide or protein.
Identifier: GO:0016920
Parent terms: is a cysteine-type peptidase activity; is a omega peptidase activity
